Set: nervous system benign neoplasm
Species: Homo sapiens
Database: Harmonizome dataset DISEASES Text-mining Gene-Disease Association Evidence Scores
Description: An organ system benign neoplasm that is located_in the central nervous system or located_in the peripheral nervous system. (Human Disease Ontology, DOID_0060115)
Set type: disease
Association: gene-disease associations from automated text-mining of biomedical literature
Measurement: association by text-mining

Genes (369):
NF2, NF1, SMARCB1, CD34, ENO2, B3GAT1, GFAP, CLDN1, CRLF1, CLDN7, SYP, NGFR, NCMAP, PRKAR1A, SMUG1, NGF, OLIG2, ARHGAP28, RET, MIB1, MLANA, TAC1, CALCA, PEX5L, SLC2A1,
FKBP4, PCNA, FAM131B, TP53, ANK3, CNTF, MBP, KRT83, RIMS3, CD68, ASMTL, ANO1, NFIC, GDNF, SOX10, NFIX, BICRA, KIAA1549, KRT84, ADGRL4, POU3F1, CRYBB2, AKT1, ERBB3, KIT,
COQ6, RAC3, NPY, RAC1, NCOA1, RBFOX3, MYT1, NHERF1, CST7, CALD1, FN1, EGFL6, FOLH1B, SLC26A11, SLC4A9, NES, NAB2, SEMA3F, ERBB2, NOTCH1, MB, CALB2, FNTA, FAM107A, HIF3A,
KCNQ4, PDE8A, MITF, NRG1, ARMC10, TLE1, CDC42, PGM1, AQP6, LMO3, TGFB1, PTEN, PAK1, PDGFRA, SCN10A, FAT3, NFATC4, TAP1, RICTOR, RAD54B, NCAM1, TYR, HBA1, PROS1, EGFR,
EZR, BDNF, MYH8, GAP43, CTSC, DSP, CACNA1B, KRT7, HBA2, SNX9, ZHX2, MSH4, MOCS2, SNN, FGF2, PGR, NFKBIZ, PDPN, PDGFRB, CCND1, F8, NRG2, CDKN2A, MLPH, TRPV1,
PRKACA, TPM1, PAK2, MVP, PRNT, FSCN1, CHGA, NEFM, SST, IGKV1D-42, PRKACB, TNK2, CERT1, KNL1, LYZ, SIK1, PDE9A, CHL1, ROBO2, IFT122, PKN1, NID1, MTOR, IDH1, TRPV4,
TP73, CKS2, ERBB4, MMP2, RASA1, BCAN, CD44, LGALS3, CAPN1, S100P, CD53, PMEL, BIN2, BMP4, FBXO42, COCH, HAVCR1, QKI, SCGB2A1, SOX6, ARTN, ARHGEF7, OLIG1, HSD17B1P1, SCN3A,
NPS, PAX7, ABCA2, TUBA1A, TIMP3, EDA, PER3, MEN1, MUTYH, IGF1R, CX3CL1, CHEK2, NEU2, SCN8A, SLC26A6, FGF1, BMP2, NT5C2, PTPRC, C1QBP, SPTAN1, ENAM, POMC, FAR2, SP7,
CTNNB1, PYY, KRT8, PROP1, PPY, KRT5, KRT14, AGO2, UBE2C, POU1F1, MMP20, SERPINF1, AOX1, CTSL, KRT19, FBLN1, PDGFD, CSTA, ABCC3, NR4A3, HESX1, HSD11B2, EPCAM, RUNX2, CDKN2C,
THEM4, CXCR6, KITLG, AVP, PLAUR, SYNPO, PDE10A, IGF1, CXCL16, BCL2L11, ABCG2, PTTG1, MN1, PRL, TRH, TIMP4, ZBTB16, PDYN, GPX3, MCM6, AMELY, FXYD5, MMP11, NTS, AMELX,
LEF1, GRIN2A, FECH, SCRT1, INS, MIR145, GRP, LEP, HGF, CDKN2B, ABCC1, GHRL, ADAMDEC1, IGFBP3, CCNH, MYB, CX3CR1, DCX, GNRH1, GCG, CCK, GHRH, EPOR, GNAQ, WRN,
PPP1R12A, GSK3B, SULT1A1, DNTT, SUDS3, MKI67, HCRT, SHH, IGFBP1, GH1, DAPK1, NCAN, NDUFS3, MIER1, RBP2, MCAM, GHRHR, FABP5, GC, SATB2, CD274, CTSK, SSTR3, IVL, AQP2,
E2F5, CYS1, LATS1, AHSG, GHR, MDM4, CRABP2, INTS11, MIR21, NRTN, RPIA, CA9, COL4A4, FGA, SLC12A1, OR10A4, GSTM3, SSTR1, ITGB3, RHOB, MID2, AIP, SETD1A, ALAD, AGRP,
MMP7, TERT, OR10K1, NMT1, DECR1, MDM2, PRRC2A, VEGFA, CD79B, VHL, LEPR, FASN, PDE4D, MTAP, MMP9, AQP3, WT1, CCNB1, TGFB2, MOG, NPPC, TIMP2, LOX, CTSS, B4GALT5,
TNC, AQP4, EDN3, ERCC4, ATF1, KRT3, ANXA5, PROM1, ALLC, PRDM2, CCNA2, MARCHF7, WDFY2, ERCC5, AKR7A2, UST, MC4R, MMP3, FLCN
